Organism: Homo sapiens
Source: Enrichr library Virus-Host PPI P-HIPSTer 2020
Set type: human proteins that interact, or are predicted to interact, with a virus or viral protein
Resource: http://phipster.org/

Genes (413):
A8MQB9, A8MYG8, ABTB1, ABTB2, ABTB3, ACAP1, ACAP2, ACAP3, ACBD6, AGAP1, AGAP11, AGAP2, AGAP3, AGAP4, AGAP5, AGAP6, AGAP7P, AKT1, AKT3, ANK1, ANK2, ANK3, ANKAR, ANKDD1A, ANKDD1B,
ANKEF1, ANKFN1, ANKFY1, ANKHD1, ANKIB1, ANKK1, ANKLE1, ANKLE2, ANKMY1, ANKMY2, ANKRA2, ANKRD1, ANKRD10, ANKRD11, ANKRD12, ANKRD13A, ANKRD13B, ANKRD13C, ANKRD16, ANKRD17, ANKRD18A, ANKRD18B, ANKRD19P, ANKRD2, ANKRD20A1,
ANKRD20A2P, ANKRD20A3P, ANKRD20A4P, ANKRD20A5P, ANKRD20A8P, ANKRD22, ANKRD23, ANKRD24, ANKRD26, ANKRD26P1, ANKRD27, ANKRD28, ANKRD29, ANKRD30A, ANKRD30B, ANKRD30BL, ANKRD31, ANKRD33, ANKRD33B, ANKRD34A, ANKRD34B, ANKRD34C, ANKRD35, ANKRD36, ANKRD36B,
ANKRD36C, ANKRD37, ANKRD39, ANKRD40, ANKRD42, ANKRD44, ANKRD46, ANKRD49, ANKRD50, ANKRD52, ANKRD53, ANKRD54, ANKRD55, ANKRD6, ANKRD60, ANKRD61, ANKRD62, ANKRD63, ANKRD65, ANKRD66, ANKRD7, ANKRD9, ANKS1A, ANKS1B, ANKS3,
ANKS4B, ANKS6, ANKZF1, APP, ARHGEF28, ASAP1, ASAP2, ASAP3, ASB1, ASB10, ASB11, ASB12, ASB13, ASB14, ASB15, ASB16, ASB18, ASB2, ASB3, ASB4, ASB5, ASB6, ASB7, ASB8, ASB9,
ASPG, ASZ1, AURKA, AURKC, BAG3, BANK1, BARD1, BCL3, BCOR, BCORL1, BRCA1, BRSK1, CAMKK1, CAMTA1, CAMTA2, CASKIN1, CASKIN2, CASP1, CASP10, CASP14, CASP2, CASP3, CASP4, CASP5, CASP7,
CASP8, CASP9, CCDC144A, CDC42BPG, CDK1, CDK11A, CDK11B, CDK2, CDK20, CDK4, CDK6, CDKL1, CDKL3, CDKN2A, CDKN2B, CDKN2C, CDKN2D, CHUK, CILK1, CLIP3, CLIP4, CLPB, CSNK1A1, CSNK1D, CSNK1E,
CSNK2A1, CTTNBP2, DAPK1, DAPK3, DCLK1, DDR2, DGKI, DGKZ, DZANK1, EGFR, EHMT1, EHMT2, ELK3, EP300, ERBB2, ERBB3, ERBB4, ERF, ESPN, ESPNL, ETS2, ETV5, FANK1, FEM1A, FEM1B,
FEM1C, FN1, FYN, GABPB1, GABPB2, GIT2, GLS, GLS2, GPANK1, GRB2, GRK1, GRK2, GRK5, GRK6, GSK3B, HACE1, HECTD1, HIPK4, HSPA4, IBTK, IKBKB, ILK, INVS, IRAK1, IRAK2,
KANK1, KANK2, KANK3, KANK4, KIDINS220, LATS1, LIMS2, LRRK1, LRRK2, MAP3K1, MAP3K12, MAP3K13, MAP3K6, MAP3K8, MAP4K1, MAPK1, MAPK11, MAPK13, MAPK14, MAPK3, MAPK4, MAPK6, MAPK7, MAPK8, MAST1,
MAST3, MAST4, MELK, MIB1, MIB2, MINK1, MPHOSPH8, MTPN, MYO16, MYO3B, NEK6, NEK9, NFATC1, NFKB1, NFKB2, NFKBIA, NFKBIB, NFKBID, NFKBIE, NFKBIL1, NFKBIZ, NIM1K, NLK, NOTCH1, NOTCH2,
NOTCH3, NOTCH4, NRARP, NSF, NUAK1, NUDT12, OSBPL1A, OSTF1, PAK1, PAK2, PAK3, PDPK2P, PHKG1, PHKG2, PKHD1, PLA2G6, PLK1, PLK2, PLK3, PNCK, POTEA, POTEB, POTEB2, POTEC, POTED,
POTEE, POTEF, POTEG, POTEH, POTEI, POTEJ, POTEM, PPP1R12A, PPP1R12B, PPP1R12C, PPP1R13B, PPP1R16A, PPP1R16B, PPP1R27, PRICKLE1, PRICKLE2, PRKAA1, PRKACA, PRKACB, PRKACG, PRKCA, PRKCD, PRKCH, PRKCI, PRKCQ,
PRKG2, PRKX, PRKY, PSKH1, PSMC1, PSMD10, PXN, Q5SRD3, Q5T2P9, RAB23, RAI14, RB1, RBPJ, REL, RELA, RFXANK, RIPK4, RNASEL, RPL24, RPS6KA1, RPS6KA4, SBK2, SFN, SHANK1, SHANK3,
SIK1, SLF1, SNCAIP, SOWAHA, SOWAHB, SOWAHC, SOWAHD, SRC, STAT1, STAT3, STK24, STK25, STK33, TANC1, TANC2, TBCK, TEX14, TNIK, TNKS, TNKS2, TNNI3K, TONSL, TP53, TP53BP2, TRANK1,
TRIM28, TRIO, TRPA1, TRPC1, TRPC4, TRPC5, TRPC6, TRPC7, TRPV2, TRPV5, TRPV6, TUBA1A, TUBA1B, TUBA1C, TUBA3C, TUBA3E, TUBA4A, TUBA8, TUBB, TUBB1, TUBB2A, TUBB2B, TUBB3, TUBB4A, TUBB4B,
TUBB6, TUBB8, UACA, UBC, USH1G, YWHAB, YWHAE, YWHAG, YWHAH, YWHAQ, YWHAZ, ZDHHC13, ZDHHC17

Gene list: Monkeypox virus Zaire-96-I-16 ankyin-like protein (gene: O1L)
